MRC2
Homo sapiens, miEAA, miRTarBase mature

microRNAs (3):
hsa-miR-1-3p hsa-miR-10a-5p hsa-miR-16-5p
